GO term: dGTP binding
Species: Bos taurus
Database: Gene Ontology annotations
Description: Binding to dGTP, deoxyguanosine triphosphate.
Identifier: GO:0032567
Parent terms: is a guanyl deoxyribonucleotide binding; is a anion binding
Aspect: molecular function
Evidence codes: ISS sequence or structural similarity

Genes annotated directly (1):
- SAMHD1 (SAM and HD domain containing deoxynucleoside triphosphate triphosphohydrolase 1): enables, ISS
